Set: superficial stratum of TPaA
Species: Mus musculus (genes given as human orthologs)
Database: Harmonizome dataset Allen Brain Atlas Adult Mouse Brain Tissue Gene Expression Profiles
Set type: tissue
Association: gene-tissue associations by differential expression of gene across tissues
Measurement: gene expression by in situ hybridization

High expression (877):
BLOC1S3, SPATA9, DPAGT1, IFRD2, LY86, ERMP1, NGRN, CCNB3, NOG, GNMT, GBP4, CCT6B, MYL6B, ERN1, GPATCH2, BUD23, NOP14, CMTM7, GARRE1, MPG, SH3TC2, SKIC3, CRIP1, LMO1, UBE3D,
DEPP1, CNPY3, HLCS, ALDH1L2, LPAR6, QPCT, IAPP, DCAF17, SLC25A32, NFKBIZ, ZCRB1, AQP7, TRIM26, NUDT1, PAFAH2, IFIT2, MCM4, TRIM50, BOLL, SLC51A, ZPR1, CCDC178, JARID2, NAPRT, RPAP2,
CWC15, IFFO2, VASH2, FBXW10, TNFRSF17, MGAT1, CCRL2, BHLHA15, MACROD1, SCARA5, RIOK2, AMACR, RHEBL1, ITGAL, CD5, SLC22A12, CARD11, IFIT1B, CARF, RTKN2, PRSS46P, TLR6, LMCD1, SDSL, MAGT1,
CREB3L2, ATP6V1B1, ING4, CD209, ZCCHC9, TMEM219, RNASEH2C, NANOS1, SLC44A4, PIK3C2A, CD38, ARMCX3, ARF6, NFU1, CDCP1, TASP1, CBX2, LMTK3, CD53, SLC22A24, EVL, POLR3D, SCP2, PLSCR1, CLN3,
BMP10, KDM8, NEK5, PCSK1, CEP192, PLPP2, C1orf174, RALGDS, SENP1, AVP, ARL6IP1, CPT1B, SERPINA1, HOXC11, OBP2B, ATP7B, PSMD10, CD200, UBE2T, CD320, NATD1, RAD54L2, ILF3, CD226, GSTA3,
LGALS4, TTLL3, TMEM101, PAH, CSDE1, LHFPL4, DYNLT1, LYRM2, HACL1, CHGA, BORCS7, UNG, NAT1, NFKBID, TMEM106A, LAP3, SLC4A1, DUSP23, MUC13, UHRF1, AIF1L, ZFP42, HSD3B2, CDX1, REG1A,
DCXR, SNU13, CENPT, RFC1, NLRC3, TMEM217, RASIP1, DHRS7C, PNPLA2, RABL3, ADH7, ATXN7L2, CXCL13, HSD17B2, ZNF334, POLR2C, PPP4C, ICAM4, RALGPS2, POMT1, BAIAP2L1, CSRP1, TMED3, GMDS, ASPN,
INSL5, SCLY, TES, STAMBPL1, HHIPL1, HTR3B, LUC7L, ANKRD11, NANP, SLC5A2, ZNF416, WBP4, PLEKHF1, DCBLD1, PRCC, RPA3, ZXDC, STYXL1, NPC2, TDRD3, MUSTN1, DCDC2, GNL3L, TCERG1L, FLII,
CNOT10, POLR1G, CYP4A22, PIGF, GDF2, PRSS23, DDIT4L, ATAT1, OAZ1, LCMT1, CDK5, ATG10, STEAP3, COL9A2, ITGB7, TSPAN7, FCGR2A, PARD6G, FIGN, ACOT12, IFI35, PAFAH1B2, RAB39A, DRAM1, SFTPD,
CDK15, SFT2D2, CIAO3, LMBR1L, CD200R1, GRAMD1A, MMP1, EXO5, THNSL2, BROX, MBL2, CLDN6, CLSTN3, ATAD5, SLC24A1, APLF, TEPSIN, GGT1, ANKRD42, ICOS, KLHDC9, ADRB2, LUM, UCP2, DPPA4,
KCNJ16, RBP4, FGD6, RNF122, TXNRD2, SLPI, SFPQ, SNIP1, IGF2BP1, C19orf25, MTERF1, BTG3, VWA1, LAD1, BPIFA2, PTP4A1, EAF2, TMOD2, OR10V1, CCNB1, MFAP4, SLC2A5, SOX17, MAIP1, TWSG1,
CAMP, MRPL21, PAN3, MED7, LOC152586, YIPF4, AHSG, SYNGR2, HAUS4, FZD6, SLC25A38, ZSCAN10, NMI, EPB41L5, LRRC26, BLTP2, FAABTP, G3BP1, BSPRY, RNASE4, RBM17, CRIPTO, SLC19A3, SLC38A11, RWDD2B,
ART4, SLC47A1, CTNNAL1, SH3PXD2B, TMIE, IMMP2L, MARCKSL1, C2, PAPOLB, CDC42EP2, UBE2F, DPEP1, RNF121, ACP2, ZC3H6, AOX1, PACRGL, SKA2, CHST3, GIN1, RAB7B, REEP6, CYP3A5, H2BC10, MAP2,
BNIP2, SRBD1, CEP63, SRSF3, TMEM79, CPVL, ACTBL2, BNIPL, ALG8, TCAP, FMO1, SETDB2, NUSAP1, MOSPD1, APOC2, DERA, POF1B, PIK3R4, MMP9, TMEM11, KRT14, SLC6A18, UPP2, PRELID3B, NADSYN1,
ZBTB48, EMG1, ACE2, HEPACAM2, APPBP2, CMTM8, SDHAF2, MIS12, AQP3, MFNG, EIF4EBP1, ROM1, G6PC1, ARHGDIB, IL18BP, DNM2, MPHOSPH9, THAP4, SERPINE1, PDE6A, SLC15A2, RAD51AP1, SMPD2, FAM89B, CEACAM1,
PDIA2, XIAP, PLA1A, INTS9, CRTAP, NTMT1, CFAP206, DENND10, PSMC3IP, ATF4, NUPR1, DUSP19, PPEF1, ARL6, TMEM144, CLU, TESPA1, TRH, MATN1, SASS6, NSMCE1, IL17RB, BCL2L10, SLC3A1, TSGA10IP,
SULT1C3, ATP6V0A4, HEMGN, PSMB8, PLA2G4B, RUBCNL, REPS1, TAP1, RPS13, GTF3C5, DNAJC24, PLD2, ABHD4, EIF4G2, CAVIN3, ZDHHC3, FAM78A, NPHS2, E2F1, MTMR10, AKR1B10, UBE2L6, CDC20, FGG, STX2,
CCDC47, CST7, STK11IP, HSPB8, TRPT1, LSM2, LAIR1, ANGEL2, F2RL1, TMEM53, GPR139, PLA2G2C, RBMX2, TAOK3, C11orf24, STAT5B, RTBDN, ENOX2, TMEM38B, ACCS, ANAPC11, CD93, DCPH1, FAM110A, KRT25,
TRIB3, CDC73, DHRS13, PHF23, MICAL2, CER1, JADE1, MATN4, NCAM2, TUFT1, LRRC40, ZSWIM3, SOST, BMP15, GJA3, DNASE2, INHBC, N4BP2L1, TLCD4, USP21, FANK1, RNPC3, SGCA, ATP6V0B, RPL35,
RFC3, CORO1A, DNAAF11, PELI3, ZDHHC11, FXYD5, SERP1, ATF3, FBXL4, BMAL2, BAMBI, SNX20, BTN1A1, BCS1L, IL4, MLANA, RBP3, DNAJC5G, WDR31, CBY2, POLR3E, SPRR3, ZG16, TMEM143, MTTP,
LITAF, HEATR6, TM4SF4, UMOD, RPS15A, ALDH18A1, ASPDH, SMIM3, MEGF8, RNF151, SPATA6, PIEZO2, SULT1B1, JPT2, FBXO32, RPL23, AGPAT5, IFNB1, TMEM176A, MYLK, PDZK1, FIBIN, METTL21A, RRP36, UCKL1,
SLC25A24, CLDN8, LZIC, SPP2, COG2, P2RY12, TEX28, PHAX, CD96, LOC81691, PABPC4, MICOS13, HFM1, APOBEC3B, AAR2, OTP, PDGFD, SH3YL1, NEU3, ALG14, ESS2, KDF1, SLC39A2, WDHD1, RPL17,
NIPSNAP3A, FBXO8, HNF4A, TENT5A, CD8B, SPINDOC, CAPN9, ITIH1, EGFL7, DPM3, B3GALNT1, RITA1, SLC67A1, ASB12, CD99L2, JUND, CD5L, CLIC1, TEK, PRRG2, LGALS2, LCK, TSPAN32, HSF2, RPTN,
IKZF1, MASP2, TMEM213, BRD3, D2HGDH, CCDC122, CD74, TMPRSS11D, PTGR1, TLX2, GPT, LTF, NCAPH, VAMP8, PPEF2, TMCO4, COL6A2, FBP1, SLC22A6, FNDC3A, NRSN2, CNOT6, ANKRD49, SLC27A3, GLB1L2,
CUZD1, BTC, TMEM63A, HSD3B1, BIK, OR13D1, APBA3, L3MBTL1, AFF4, OXT, CLDN22, MARVELD2, CFAP52, POU2AF1, RCBTB2, ARMH1, SLAMF9, STRIP1, MYL12B, WDPCP, ZNF672, TMEM100, CHRNA2, NUDCD2, CBX7,
LENG1, MSX2, UGP2, PHKA1, RPS23, WIPF1, GLI1, EMP3, C1orf35, FRG1, CCDC93, PDXP, SUGP2, MACC1, PCDHB2, ADM, CHIA, CPA1, APOA2, PGLYRP1, ANO9, PGF, RAP1GAP2, WDR41, CPN1,
RAD54L, TSPYL4, AP4M1, MFAP2, MMP20, PLCD1, ADPGK, FGFR3, MYPN, CENPL, CSPG5, CYP1B1, DMRT2, AREG, CLMB, PADI6, ENG, QRFP, PMCH, AMTN, ZNF623, DEGS2, IDO2, GTF2H2, STAR,
CBX5, VPS11, PADI4, P3H4, UFSP1, AZGP1, ARSK, GALK1, HK2, MFSD1, OAS1, AAAS, CTSS, THBS2, RFC4, METTL22, MMP3, BET1, CFAP410, FAIM2, RGMB, CINP, PLA2G15, TMEM167B, KIF2C,
TEX56P, PROC, GRN, RCC1, AIRE, ALOX5AP, BFSP2, MORN5, PDLIM7, CIRBP, CBR1, FUCA1, GLTPD2, MGARP, NDUFAF1, MS4A5, ANO1, NME3, GPR107, NIBAN1, IL12B, CYP26A1, PNMT, SLC28A2, WDR37,
FAM167B, GTF2E2, RNPS1, THBS1, ARMC3, ARRDC1, MTHFD2, REG3G, PSMD4, SALL2, RNF14, AGMAT, SLA, FBXO4, ANGEL1, BCO1, PHF12, SURF4, SLC25A34, ERLEC1, TMEM125, CCN5, ACAD10, PELI2, ABCG2,
SYCN, STN1, LYSET, FASTKD5, MOGAT2, POLD2, ZMAT5, TMEM40, EBP, MTMR9, KCNE4, SESN3, TMED1, DCLRE1B, HLA-DQA1, MRPS12, CSTF2, TSPAN10, SLC38A7, ZNF598, NFIL3, SVBP, RPL35A, JMJD8, GRAP2,
APOE, GNB1L, MDFI, CHTF18, RPGR, POFUT3, LDLRAP1, ASPSCR1, ATP6AP1, OTOA, SFSWAP, LRRC42, SIGLEC10, SMURF1, TBL3, NTRK1, TMCO6, TMEM208, ATXN1, MAPKAP1, MEP1A, GIGYF2, HIPK4, RHBDD2, TMEM37,
PARP9, NCSTN, FAM53A, FXYD6, FTCD, EIF2B1, RETN, GCGR, GCLC, SREK1, MTIF2, OCM, ELOVL3, USHBP1, HES5, ALG9, CD274, WDSUB1, ABCB4, NOC2L, PLA2R1, TCF7L1, KLK10, SLAMF7, ENOX1,
KYAT1, ZNF354A, WIPI1, IGBP1, C1GALT1, PRPSAP1, KLHL41, CD302, CENPQ, SBNO2, ZNF496, NR1H3, SDK1, EIF3B, ISLR, RBBP8, MEF2B, HAUS8, APOC4, RAB27A, AGTR1, PWWP2B, TNFRSF14, USB1, AMHR2,
GLE1, CDK20, TXNDC5, RNF170, IFNAR1, SNRNP70, ARG1, ZNF263, NXNL1, PPP1R9B, SEC16B, PPIH, MYT1L, ESCO2, TRIM68, ARL10, MPDU1, SMC5, HGFAC, VAT1L, VNN1, GLI3, SPZ1, EIF3D, KCNV2,
PKHD1, IRAK1

Low expression (706):
FYTTD1, TMEM229A, ZNF652, PABPC5, ZUP1, LAMA3, ZC3H7B, ZNF18, FIBCD1, SYCE3, INSL6, EXOC4, ZBTB16, C11orf97, RALGAPA2, CTLA4, RABGAP1, PAXBP1, ALAS2, ZFP2, OIT3, MED24, MVB12B, MAPK1IP1L, LARP4,
SEPTIN5, ACADM, ING3, CYTH3, TRIM8, NPAT, FAM8A1, TESK1, C9orf40, HSPBP1, HNRNPUL2, SKIC8, OSGEPL1, GFOD1, WDR17, FSIP2, DNASE1L1, ADGRG4, ZNF382, NPM3, GABPB2, STRIP2, SHISAL2B, MARK1, LRRCC1,
CHST14, INHBB, PCDH9, IGF2R, WDTC1, PLAA, TMOD4, CORO2B, BNIP1, EFCAB6, KIAA2013, BIN3, HACD4, CCDC66, TRAPPC11, TBL1X, EXOC5, RMP64, NAT8B, TENT4B, PLCXD3, AOPEP, GSPT1, GRB14, AKR1C3,
VAX2, DHH, OR8D4, MBD2, TMEM232, CIBAR1, TTC19, SPTB, CEP128, ZNF292, PLXNA3, JRKL, OXLD1, STRBP, PPIL1, SLC25A40, SLC7A8, GPR158, HPS4, ATP6V0A1, NEK1, FAAH, UCP1, FMO4, GTPBP1,
ATP13A3, KIAA1614, LRRC52, LGR4, MTHFD2L, GNG12, PFN1, PLXDC1, KIF11, NRCAM, PCDHGB4, CCDC27, YPEL4, RCOR1, ERICH3, GGA3, INPP4A, NAF1, MTRF1L, PTPRC, CEP20, KIF21B, DNAI2, KSR1, COL5A3,
TMEM150C, FRRS1L, ZNF827, CD34, SCUBE1, FOXK2, BLTP3B, PCM1, COMMD9, CHM, VPS13B, DNAH11, AARD, FUT2, RAB11FIP5, MED13, TG, RALGPS1, SGPL1, KATNB1, AKNAD1, ILRUN, ADAMTS20, GPATCH2L, XKR7,
RIMS4, RPS6KA3, SLC12A4, RAPGEF6, NSD3, NPVF, TMEM216, APH1A, PALMD, LMF1, ORAI2, KIAA0232, SPATC1L, PCDHGB2, SLC35E3, TARDBP, P2RX4, PIGO, ELP1, SLCO5A1, C4orf36, TCP11X2, CRKL, SPRED2, ABCB8,
CYRIB, BMS1, CYB5R4, GATAD2B, TLE2, COG6, SAE1, FOXK1, ANXA7, RPP14, TRIM71, IFNGR1, OGDHL, ZFTA, SLC25A44, ZBBX, TMEM25, GREB1L, MAPK1, METTL13, TBC1D19, CEP55, MIER3, EBAG9, DUSP4,
ADRM1, MAPK8, ADRA2B, CLEC5A, PDHX, ACTL9, LEP, KCNQ2, ARHGAP6, RBFOX2, TRIM36, CCDC89, NAV1, SERPINA11, DYRK1A, RNF216, KCNG1, SMNDC1, SPMIP9, BBS1, SPIRE1, MAPK13, TSEN15, HMBS, UGCG,
HCCS, PCDHAC2, SCYL2, MITF, POLE4, RBM15, CCAR1, RAD52, DTWD1, CYB5R2, RNASE11, WDR33, DNAJB14, CRACR2B, RUVBL1, BTBD8, XPO5, MKKS, SNX29, PGAM1, DAND5, NCBP1, IRS2, PSMC3, CEL,
OTOP2, TBC1D7, COPS5, AGBL4, RTF1, EHMT1, TRAK1, NUP153, NTNG2, GRIK4, SMG8, SRPK2, PCDHGA1, CYBC1, PTK7, CTDP1, NPHP4, NAPG, PAK5, BRME1, GPATCH8, TYW2, RWDD4, KDM7A, KIFAP3,
GFRAL, OGFRL1, GRIN2A, SHROOM2, DHX35, CTTN, RARB, ICMT, NCBP2, CREB1, FARP1, FBXO11, FBXL17, HIPK3, ACAT2, STXBP5L, JHY, TOMM22, ITCH, PCLO, ZFP62, RABEP1, EEF1D, SDCBP, BBOF1,
SMCO2, HSD11B1, VAMP7, KCNH7, DARS2, WFDC2, MGAT3, APOO, SOX5, COPS3, ST6GALNAC2, ATP5MF-PTCD1, MIEF1, RNF217, NEB, TBX10, RUFY1, LRRC59, PMM1, ZMAT3, ARHGAP32, CACTIN, TBX20, DESI2, FASTKD1,
MEGF9, SYT12, RWDD1, CCL3L3, RALGAPB, DRC7, ISCA2, RALGAPA1, PLEKHH2, JADE3, NFE2L1, CASP8AP2, TLNRD1, INCENP, SNN, CD72, CCDC159, ZBTB4, AKAP7, STK3, RANBP6, TTC21B, RAPH1, AP1G2, TRAF3,
AGGF1, MFSD12, HACE1, DSTN, EIF3J, TMED6, ZDHHC23, GNG10, MORC2, GRSF1, MYRFL, TMEM44, SPSB1, GCC1, RNF103, VPS26C, FXYD3, JADE2, RIMS1, MGAT5B, CFAP58, ELL2, OMD, ITGB3, ZSWIM2,
GTPBP2, TGIF2LX, RASL11A, ADCY1, MRPL17, TLN2, SOWAHB, ZNF180, ARHGEF37, ZFC3H1, GALNT9, ZNF778, TRMT61A, COG5, LPL, MID1, PRORP, SMG1, ZNF266, HEPHL1, TAS2R31, B3GAT3, GM2A, SERAC1, BBX,
HPGD, SLC75A1, KRT16, MICU3, UGT1A6, ARHGAP42, MERTK, UBE4B, RHOT1, INSYN1, PTCHD4, IGFN1, MAP4K5, PCGF3, TSPYL5, MTOR, CLINT1, LOC102723899, OLA1, EHD3, CA7, YIPF1, ESYT2, GRAMD1B, ELAVL1,
PHRF1, BRD7, APBB2, RNF166, MTRFR, PDAP1, CLSTN2, MLF1, NCOR2, IL6, NLRP2, PATJ, CSNK1D, INTS11, SS18, SPX, SNRNP48, KRT222, HNRNPF, SNX10, NOCT, PSME3, IAH1, CIB3, SOX6,
R3HDM4, KCNS3, PDCL, DPP8, SLC16A9, IRAK4, DYNC1LI2, PSMC2, TUFM, FOLR1, TXNDC2, ASB13, COL27A1, TPRG1, CKAP5, NEU1, WDFY1, UBE2V2, BIVM, TMEM80, RHBDD3, CHN1, B3GALT1, PMPCA, MIB1,
RP2, UXS1, C4orf17, ATG16L1, QPRT, SLC2A8, GOLGA1, PAIP1, UBE2B, EPG5, YIF1A, RUSC2, SENP5, PCNX2, PBX1, PGBD1, COX20, TAF1B, GBF1, RNF224, NMNAT1, RAB10, C11orf87, MIGA1, PKHD1L1,
MGAT4B, TAF11, ANKRD52, SLC34A3, PSMD5, C4orf46, ELAC2, TRIM3, TUBGCP4, RNF43, CYP2C18, ENSA, PPP4R4, PRDM10, RAB3IP, P2RX6, CXXC1, PRSS21, H1-0, ANKRD35, PYGO1, ACP1, EFR3A, NDOR1, SCGB3A1,
STARD10, LRRFIP1, CTTNBP2NL, FMO3, MOB1B, RFTN2, SV2B, ENY2, NDFIP2, FAM124A, ABCG8, ZBTB35, PIH1D1, GIPR, BAG5, GNAL, TLK1, TMEM184C, SLC39A9, MRTFA, HILPDA, FEN1, MSRB2, RLN1, RHOBTB2,
SYT7, DLG3, STOX2, ADAM15, MGMT, C4orf50, TMCC2, CCNG2, LAPTM4B, PPP2R5E, EIF4E2, BCL2, LRP4, CHRD, ARL8B, LIMCH1, FBXO46, SYBU, HEATR5A, ADAMTS3, SERPINB12, RHOQ, MARCHF11, SH3GL1, MRPS25,
TRAK2, VIT, PTGER3, C2CD5, DMXL2, MCM2, PEX11G, DOCK7, STARD3, LSM14B, SELENOI, ENC1, CCDC38, DVL3, IL36A, TYRP1, RASA2, INTU, NR3C2, DHRS4, PGS1, ZBTB40, DDIT3, MTREX, MYBPHL,
CAMK1D, HOXC4, KPNA2, EGR2, RNMT, WASF1, SNAPC3, ADAMTS17, PTPRA, FBXW8, SVIL, CCDC120, FRMPD4, CFAP20DC, RBM26, HERC4, FAM107A, PLEKHA5, CNST, DCAF8, SUCLA2, PARP6, PCNX4, POLR2G, SNX32,
GUCY1A2, TSC1, TXN, ACO2, EMC7, ZNHIT6, ABLIM1, RXFP1, KRT73, KLHL38, KLHL26, ABHD15, FREM2, CAMTA2, SUPV3L1, LHFPL3, TMEM86B, MAPKAPK2, DALRD3, TPGS2, AGO3, OPCML, WIZ, PDP1, GPR35,
IQCH, AQR, RAD23B, PYGO2, GMEB1, CASK, GASK1A, SLITRK6, MLLT6, SERPINB2, PORCN, KCNMA1, CEP126, NLRP4, HDAC9, GKN1, CFL1, DHX36, DNAJA2, CCT3, ATP5F1C, MICALL1, UNC93A, BMAL1, DECR2,
TSLIG1, ATP6V1G1, ASAH2, SEMA6C, ASAP1, SIK2, NDC80, GLT8D2, DMAC2L, TOM1L2, UTP3, METTL3, KIAA1217, STEEP1, TIMM44, DDX19A, PYCR1, FZD10, TFAP2B, EXOG, GNL1, INTS15, SPRR1A, UBTD2, REL,
SOCS2, ZNHIT2, MRRF, OR51T1, C18orf54, NRG2
